Gene set: H3K36me3_Brain Hippocampus Middle
Species: Homo sapiens
Database: Harmonizome dataset Roadmap Epigenomics Histone Modification Site Profiles
Set type: histone modification site profile
Association: gene-histone modification site profile associations by modification of histone near gene in cell or tissue
Measurement: histone DNA-binding by ChIP-seq

Genes (258):
ABCF3, ABHD16B, AGER, ALKBH4, ANXA2P1, ARID4A, B4GALT2, BCCIP, BRD7P3, C11ORF48, C12orf76, C19orf33, C9orf153, CATSPERQ, CCDC142, CFAP119, CHD2, CNPY2, CYCSP52, DBIL5P2, DEPP1, DGCR11, DHFR2, DHX29, DNAJB7,
DNASE1L2, DSTNP2, DTX2P1-UPK3BP1-PMS2P11, EIF3I, EXOSC4, FAM174C, FAM177B, FAM50B, FKBP2, FRG1, FSCN3, GDPD3, GJB4, GLRX5, GNB3, GPR45, HIGD1C, HUS1B, ITPK1-AS1, KBTBD4, LCOR, LGALS4, LINC00174, LOC100129148, LOC100129931,
LOC100506124, LOC100506548, LOC285593, LOC441455, LOC646471, LRRC18, LRWD1, MAPKAPK5, MAPKAPK5-AS1, MATN1, MGAT5, MIR101-2, MIR103A1, MIR103B1, MIR107, MIR1178, MIR1182, MIR1229, MIR1234, MIR1266, MIR1304, MIR144, MIR1470, MIR17, MIR18A,
MIR19A, MIR19B1, MIR20A, MIR21, MIR22, MIR2467, MIR30A, MIR30C1, MIR3117, MIR3132, MIR3162, MIR3183, MIR3192, MIR3194, MIR338, MIR34A, MIR3619, MIR3620, MIR3662, MIR374B, MIR374C, MIR421, MIR4273, MIR4304, MIR4305,
MIR4315-1, MIR4315-2, MIR4458, MIR4517, MIR451A, MIR451B, MIR4632, MIR4647, MIR4648, MIR4653, MIR4657, MIR4667, MIR4668, MIR4672, MIR4685, MIR4712, MIR4730, MIR4732, MIR4737, MIR4747, MIR499A, MIR5047, MIR641, MIR647, MIR671,
MIR761, MIR874, MIR877, MIR9-2, MIR92A1, MIR939, MIRLET7D, MPHOSPH9, MRM1, MRPS16, MSANTD3-TMEFF1, MSS51, MTCL2, MVP, MYH3, NBPF10, NCKIPSD, NCOA1, NDUFS3, NPB, NSUN3, NUMBL, OR10AD1, OR10J3, OR13H1,
OR1B1, OR1L3, OR2M1P, OR4F6, OR51F2, PCA3, PCDHB11, PCDHB12, PCDHGA1, PCDHGA6, PCDHGB1, PCDHGC5, PGBD3, PIK3C2B, PLAC8L1, PLGRKT, POLR2C, POMGNT1, PPOX, PRIMPOL, PSMA3-AS1, PWARSN, QRFP, RBM33, RPL10A,
RPL13P5, SCARNA1, SCARNA15, SCARNA5, SCARNA9L, SCIMP, SEMA4G, SLC22A13, SLC35E1, SLC39A5, SLC5A11, SLFNL1, SNHG10, SNHG9, SNORA10, SNORA18, SNORA2A, SNORA33, SNORA36A, SNORA4, SNORA53, SNORA55, SNORA5A, SNORA5C, SNORA67,
SNORA70, SNORA70G, SNORA72, SNORA74A, SNORA74B, SNORA78, SNORD105B, SNORD107, SNORD116-8, SNORD119, SNORD11B, SNORD121A, SNORD124, SNORD127, SNORD138, SNORD15B, SNORD22, SNORD30, SNORD31, SNORD32A, SNORD35A, SNORD38B, SNORD42A, SNORD4B, SNORD5,
SNORD58C, SNORD70, SNORD73A, SNORD8, SNORD83B, SNORD88B, SNORD97, SPI1, SUMO4, TAS2R5, TBP, TCP10L, TET3, TIGD7, TMED10P1, TMEM234, TMOD4, TOP1P1, TP53TG5, UBL4A, UROS, UTP14C, VMA22, YJEFN3, ZBED10P,
ZNF137P, ZNF404, ZNF446, ZNF609, ZNF75A, ZNHIT2, ZNRD2, ZSCAN16
